microRNA set: integral component of plasma membrane
Species: Homo sapiens
Database: miEAA, miRPathDB GO Cellular component mature

microRNAs (3):
hsa-miR-199a-5p, hsa-miR-335-5p, hsa-miR-9-5p
